Gene list: Abnormal Suckling Behavior MP:0001436
Species: Mus musculus
Database: Enrichr library MGI Mammalian Phenotype Level 4 2024
Set type: genes associated with a phenotype
Resource: http://www.informatics.jax.org/

Genes (91):
Dcc, Hap1, Araf, Bcl11b, Bin1, Cask, Cdkn1c, Cfl2, CHRFAM7A, Chrng, Copb2, Cpeb4, Crlf1, Cys1, Dach1, Dgat2, Dhcr7, Dlx2, Dlx5, Dnm1, Dpp9, Ehmt1, Eif2s1, En1, Fgf9,
Fkbp8, Foxf2, Fus, Fyn, Gad1, Gja1, Gk, Gnal, Gnas, GNAS-AS1, Gnb1, Gphn, Grid2, Grin1, Grin2b, Gsc, Gtf2a1, Hand2, Helt, Hoxa2, Hsd11b2, Ilf3, Jak1, Kcnj2, Kif2a,
Klf4, Lgr5, Lmna, Lmx1b, Lox, Lpar1, Magel2, Marcks, Mmut, Mn1, Myh10, Neb, Neurog1, Neurog2, Nr4a2, Ntf3, Phf21a, Pou2f2, Ppme1, Ppp1r15b, Proc, Prox1, REG1A, Rln1, Sall1,
Sall3, Slc27a4, Slc6a9, Snrpn, Spag17, Strada, Syngap1, Syt1, Tasp1, Tgfb3, Tgm1, Tor1a, Ubr3, Zdhhc16, Zeb1, Zic1
